Organism: Homo sapiens
Source: Enrichr library Jensen TISSUES
Set type: genes or proteins expressed in a tissue or cell type
Resource: http://tissues.jensenlab.org/

Genes (18):
EFNA2, EML2, GSDME, KIF9, KRT37, OBSCN, OTOG, PJVK, SFSWAP, SMPX, STRC, TBCEL, TECTA, TEKT2, TIPRL, URI1, USH1G, WWC2

Gene set: Tectum_mesencephali
